Organism: Homo sapiens
Source: Enrichr library Virus-Host PPI P-HIPSTer 2020
Set type: human proteins that interact, or are predicted to interact, with a virus or viral protein
Resource: http://phipster.org/

Genes (17):
APP, ATM, BRCA1, CSNK2A1, ELAVL1, EP300, ESR1, GRB2, HSP90AA1, HSPA9, MDM2, SIRT1, SRC, STAT1, STAT3, TARS1, VCP

Gene list: Adeno-associated virus - 6 nonstructural protein Rep78
